Neuronal acetylcholine receptor alpha-7 (CHRNA7)
Therapeutic Target Database, successful target

Gene: CHRNA7
Synonyms: Nicotinic acetylcholine receptor subunit alpha 7; Nicotinic acetylcholine receptor alpha7; CHRNA7; Alpha7 nicotinic receptor; Alpha7 nAChR; Alpha-7 nAChR; Alpha(7) nicotinic receptor
Class: Neurotransmitter receptor
Function: After binding acetylcholine, the AChR responds by an extensive change in conformation that affects all subunits and leads to opening of an ion-conducting channel across the plasma membrane. The channel is blocked by alpha-bungarotoxin.

Drugs by highest clinical status
Approved: ALCURONIUM (inhibitor); Ziprasidone (binder)
Phase 3: EVP-6124 (modulator); CYTISINE (inhibitor); AMG 386 (agonist)
Phase 2: JNJ-39393406 (modulator); ABT-126 (modulator); TC-6987 (modulator); AQW-051 (agonist); MEM-3454 (antagonist); GTS-21 (agonist); Bradanicline
Phase 1: BMS-933043 (modulator); R4996 (agonist); BNC375 (modulator); AVL-3288 (modulator)
Discontinued in Phase 2: AZD0328 (modulator); AZD-9684 (antagonist)
Discontinued in Phase 1: ABT-107 (modulator)
Preclinical: PHA-568487 (agonist); RMG-40083 (antagonist)
Terminated: PNU-282987 (antagonist)
Investigative: PNU-120596 (modulator (allosteric modulator)); A-582941 (agonist); [3H]A-585539 (agonist); JNJ-1930942 (modulator); PSAB-OFP (agonist); 4BP-TQS (agonist); TOXIFERINE (inhibitor); [3H]AZ11637326 (agonist); JN-711 (agonist); EVP-4473 (agonist); AZD-6319 (agonist); PheTQS (modulator); GCCSHPACAGNNQHIC* (inhibitor); PH-709829 (inhibitor); CP-810123 (inhibitor); LY2087101 (modulator (allosteric modulator)); 3,8-dibromoboldine (inhibitor); 3-bromoboldine (inhibitor); [3H]methyllycaconitine (antagonist); NS1738 (modulator (allosteric modulator)); A-867744 (modulator (allosteric modulator)); GCCSNPVCHLEHSNLC* (inhibitor); [125I]epibatidine (agonist); Barbituric acid derivative (antagonist)
